Organism: Xenopus laevis
Source: Gene Ontology annotations
Aspect: biological process
Evidence codes: IEA electronic annotation; IMP mutant phenotype; ISS sequence or structural similarity

Genes annotated directly (8):
- foxd3.L (forkhead box D3 L homeolog): acts upstream of or within, IMP PMID:11493569
- foxd3.S (forkhead box D3 S homeolog): acts upstream of or within, ISS
- foxg1.L (forkhead box G1 L homeolog): acts upstream of or within, IMP PMID:9811573
- numb.S (numb homolog S homeolog): acts upstream of or within, IEA
- numbl.L (numb homolog-like L homeolog): acts upstream of or within, IEA
- rara.S (retinoic acid receptor alpha S homeolog): acts upstream of or within, IMP PMID:9053327
- rassf10.L (Ras association (RalGDS/AF-6) domain family (N-terminal) member 10 L homeolog): acts upstream of or within, ISS
- serpinf1.L (serpin peptidase inhibitor, clade F (alpha-2 antiplasmin, pigment epithelium derived factor), member 1 L homeolog): acts upstream of or within, IEA

Further genes annotated to more specific terms (4):
- cdh2.L (cadherin 2 L homeolog)
- hes2.L (hes family bHLH transcription factor 2 L homeolog)
- jup.S (junction plakoglobin S homeolog)
- tgfb1.L (transforming growth factor beta 1 L homeolog)

GO term: positive regulation of neurogenesis
Any process that activates or increases the frequency, rate or extent of neurogenesis, the generation of cells within the nervous system.
Identifier: GO:0050769
Synonyms: up regulation of neurogenesis; up-regulation of neurogenesis; upregulation of neurogenesis
Parent terms: is a positive regulation of cell development; is a regulation of neurogenesis; is a positive regulation of nervous system development
Regulates: positively regulates neurogenesis
Child terms with annotated genes: positive regulation of gliogenesis (2); positive regulation of axonogenesis (2)
